Organism: Caenorhabditis elegans
Source: Gene Ontology annotations
Aspect: biological process
Evidence codes: IEA electronic annotation; IGI genetic interaction; IMP mutant phenotype

Genes annotated directly (7):
- smf-3 (NRAMP-like transporter smf-3): involved in, IGI with SGD:S000001092, SGD:S000005482 PMID:19924247
- smf-1 (NRAMP-like transporter smf-1): involved in, IGI with SGD:S000001092, SGD:S000005482 PMID:19924247
- pgp-1 (Multidrug resistance protein pgp-1): involved in, IGI with mrp-1, pgp-3 PMID:8947035
- prdx-2 (Peroxiredoxin prdx-2): involved in, IMP PMID:19064914
- pgp-3 (Multidrug resistance protein pgp-3): involved in, IGI with mrp-1, pgp-1 PMID:8947035
- shc-1 (SHC-transforming protein homolog 1): involved in, IMP PMID:18809575
- smf-2 (NRAMP-like transporter smf-2): involved in, IGI with SGD:S000001092, SGD:S000005482 PMID:19924247

Genes annotated directly: involved in, IEA (5):
pcs-1, gcy-22, F35G12.7, gcy-14, gcy-20

Further genes annotated to more specific terms (49):
sbp-1 gcy-6 gcy-7 cdr-1 clp-1 hcf-1 nra-1 vhp-1 mtl-1 sur-7 F53A9.6 F53A9.7 F22H10.2 pgp-7 cdf-1 F53A9.1 che-1 natc-1 mig-2 mrp-1 mlk-1 pmr-1 fshr-1 pdk-1 cdf-2
pmk-1 cdr-3 gcy-1 max-2 cdr-2 cpna-4 kgb-1 cpna-5 cutc-1 gem-4 mtl-2 mek-1 age-1 hmt-1 pgp-5 lys-3 kreg-1 cnnm-1 cdr-4 cpna-3 ttm-1 pgp-4 cnnm-3 atf-7

GO term: response to metal ion
Any process that results in a change in state or activity of a cell or an organism (in terms of movement, secretion, enzyme production, gene expression, etc.) as a result of a metal ion stimulus.
Identifier: GO:0010038
Synonyms: response to metal
Parent terms: is a response to chemical
Child terms with annotated genes: response to manganese ion (4); response to zinc ion (7); response to lithium ion (4); response to lead ion (1); response to magnesium ion (6); response to potassium ion (1); response to cadmium ion (20); response to copper ion (13); response to mercury ion (2); response to calcium ion (7); cellular response to metal ion (16); stress response to metal ion (22)
